# spindle midzone (GO:0051233)

Organism: Caenorhabditis elegans
Source: WormEnrichr library GO Cellular Component 2018
Set type: genes annotated to a Gene Ontology cellular component

Genes (19):
air-1, air-2, aspm-1, bir-1, bmk-1, car-1, cdc-14, cls-2, csc-1, cyk-4, dnc-1, ebp-1, ebp-2, ebp-3, lin-5, mdf-2, plk-1, spd-1, zen-4
